Relations of Homo sapiens KDSR in curated interaction databases, through Pathway Commons

KDSR interacts with ABCC4 (BioGRID) [PMID 33961781]; ACAD9 (BioGRID) [PMID 33961781]; ACADSB (BioGRID) [PMID 26344197]; ACOT7 (BioGRID) [PMID 33961781]; ACP2 (BioGRID) [PMID 33961781]; ARAF (BioGRID) [PMID 35271311]; ATP5F1B (BioGRID) [PMID 33961781]; ATP5F1C (BioGRID) [PMID 33961781]; ATP5PB (BioGRID) [PMID 33961781]; ATP5PF (BioGRID) [PMID 33961781]; ATP6V0C (BioGRID) [PMID 33961781]; B4GALT3 (BioGRID) [PMID 33961781]; C5AR1 (BioGRID) [PMID 33961781]; CANX (BioGRID) [PMID 26344197]; CD27 (BioGRID) [PMID 33961781]; CD53 (BioGRID) [PMID 33961781]; CD63 (BioGRID) [PMID 33961781]; CERS2 (BioGRID) [PMID 33961781]; CERS6 (BioGRID) [PMID 33961781]; CLGN (BioGRID) [PMID 26344197]; CNR2 (IntAct/BioGRID) [PMID 31616248]; COA1 (BioGRID) [PMID 33961781]; COPB2 (BioGRID) [PMID 35271311]; DDX39A (BioGRID) [PMID 32393512]; EBP (BioGRID) [PMID 33961781].
KDSR interacts with ECSIT (BioGRID) [PMID 33961781]; ELAVL1 (BioGRID) [PMID 19322201]; EPRS1 (BioGRID) [PMID 26344197]; EXTL3 (BioGRID) [PMID 33961781]; FKRP (BioGRID) [PMID 33961781]; FNDC3A (BioGRID) [PMID 33961781]; FUT8 (BioGRID) [PMID 33961781]; GOLGA5 (BioGRID) [PMID 33961781]; GPR35 (BioGRID) [PMID 33961781]; HCST (BioGRID) [PMID 33961781]; HSDL1 (BioGRID) [PMID 33961781]; HSPB1 (IntAct) [PMID 32814053]; HTR1B (BioGRID) [PMID 33961781]; IFNGR2 (BioGRID) [PMID 33961781]; IGSF8 (BioGRID) [PMID 33961781]; IMMT (BioGRID) [PMID 33961781]; IPPK (IntAct/BioGRID) [PMID 28514442]; KIF1B (IntAct) [PMID 32814053]; LPAR1 (BioGRID) [PMID 33961781]; LPAR2 (BioGRID) [PMID 33961781]; MAPK6 (IntAct/BioGRID) [PMID 21988832]; MFSD8 (BioGRID) [PMID 33961781]; MGAT1 (BioGRID) [PMID 33961781]; MT-CYB (BioGRID) [PMID 33961781]; NDUFAF1 (BioGRID) [PMID 33961781].
KDSR interacts with NDUFB3 (BioGRID) [PMID 33961781]; NDUFB5 (BioGRID) [PMID 33961781]; NDUFC2 (BioGRID) [PMID 33961781]; OTULINL (BioGRID) [PMID 31056421]; PGAM1 (BioGRID) [PMID 35271311]; PILRB (BioGRID) [PMID 33961781]; POMGNT1 (BioGRID) [PMID 33961781]; POMK (IntAct/BioGRID) [PMID 26186194, 32707033, 33961781]; RAB1A (BioGRID) [PMID 26344197]; RAB1B (BioGRID) [PMID 26344197]; RABAC1 (BioGRID) [PMID 33961781]; RAMP3 (BioGRID) [PMID 33961781]; RDH13 (BioGRID) [PMID 26344197]; REEP5 (IntAct/BioGRID) [PMID 28514442, 33961781]; REEP6 (BioGRID) [PMID 33961781]; RELL1 (IntAct/BioGRID) [PMID 28514442, 33961781]; RPN1 (BioGRID) [PMID 26344197]; RPN2 (BioGRID) [PMID 26344197]; RTN3 (BioGRID) [PMID 33961781]; SARM1 (BioGRID) [PMID 33961781]; SGCZ (BioGRID) [PMID 33961781]; SLC19A2 (BioGRID) [PMID 33961781]; SLC35F2 (BioGRID) [PMID 33961781]; SSR4 (BioGRID) [PMID 26344197]; STX12 (BioGRID) [PMID 33961781].
KDSR interacts with STXBP3 (BioGRID) [PMID 33961781]; TGOLN2 (BioGRID) [PMID 35696571]; TLCD4 (BioGRID) [PMID 33961781]; TMEM120A (BioGRID) [PMID 33961781]; TMEM238L (IntAct) [PMID 33112233]; TNFSF18 (BioGRID) [PMID 33961781]; TRIM67 (BioGRID) [PMID 36215168]; TSPAN15 (BioGRID) [PMID 33961781]; TSPAN17 (BioGRID) [PMID 26186194]; TSPAN2 (BioGRID) [PMID 33961781]; TSPAN3 (BioGRID) [PMID 26186194, 33961781]; TSPAN5 (BioGRID) [PMID 33961781]; TSPAN6 (BioGRID) [PMID 33961781]; TTR (IntAct) [PMID 32814053]; TTYH3 (BioGRID) [PMID 33961781]; VCP (BioGRID) [PMID 26344197]; VIPR2 (BioGRID) [PMID 33961781]; VMA21 (BioGRID) [PMID 33961781]; VTI1B (BioGRID) [PMID 33961781]; WFS1 (IntAct) [PMID 32814053]; XYLT2 (BioGRID) [PMID 33961781]; YIF1A (BioGRID) [PMID 33961781]; YIF1B (BioGRID) [PMID 33961781].